Transcription factor: Tcf12 (transcription factor 12) (part 3 of 8)
Species: Mus musculus
Database: UniBind robust binding sites
Method: ChIP-seq peaks with a well-placed motif match, within 1000 bases of a transcription start site; from most of the collection's experiments

Genes with a site, most supported first, continued:
Gda, Trpm3, C330002G04Rik, Klf9, Smc5, Apba1, Entrep1, Dock8, Kank1, Vldlr, Glis3, Insl6, Ermp1, Brd10, Gldc, Prkg1, Asah2, Sgms1os1, Papss2, Atad1, Rnls, Fas, Slc16a12, Pank1, Gm47735,
Ppp1r3c, Tnks2, Cyp26a1, Aldh18a1, Tctn3, Entpd1, Arhgap19, Mms19, Ubtd1, Ankrd2, Avpi1, Zfyve27, Sfrp5, Crtac1, Hps1, Hpse2, Cnnm1, Gm47936, Gm50194, Cutc, Cox15, 4933403J19Rik, Chuk, Cwf19l1, Scd2,
Scd1, Sec31b, Gm26644, Pax2, 1700039E22Rik, Tlx1os, Btrc, ENSMUSG00000114673, Poll, Dpcd, Fbxw4, Kcnip2, Ldb1, Pitx3, Gm24610, Trim8, Borcs7, Cnnm2, Ina, Pcgf6, Gm50339, Sh3pxd2a, Slk, Xpnpep1, 4833407H14Rik,
Shoc2, Bbip1, Adra2a, Tcf7l2, Atrnl1, Mir3086, Pdzd8, Prlhr, Eif3a, Zfp950, Fam171a1, Suv39h2, Prpf18, Optn, Nudt5, Cdc123, Gm37975, Il15ra, Mindy3, St8sia6, Stam, Stamos, ENSMUSG00000075525, Nebl, Mllt10,
Pip4k2a, 4930426L09Rik, 4921504E06Rik, Enkur, Thnsl1, Nxph2, Hnmt, Psd4, Cacna1b, Zmynd19, Nrarp, Tor4a, Nelfb, Tubb4b, Grin1, Man1b1, Npdc1, Paxx, Ajm1, Ubac1, Dnlz, ENSMUSG00000086779, Pmpca, Entr1, Notch1,
Snora17, Med22, Rpl7a, Gm23969, Surf2, Surf1, Fam163b, Wdr5, Col5a1, ENSMUSG00000085766, Olfm1, Pierce1, ENSMUSG00000078061, Barhl1, Rapgef1, Prrt1b, Slc27a4, Zer1, Sh3glb2, Dolpp1, Ier5l, 1700001O22Rik, Ncs1, Plpp7, Pomt1,
ENSMUSG00000086216, Mir3154, Mir199b, Bbln, Gm37169, Pip5kl1, ENSMUSG00000075405, St6galnac4, 6330409D20Rik, Stxbp1, Slc2a8, Angptl2, Zbtb34, Fbxw2, Psmd5, Cntrl, Ttll11, Lhx6, ENSMUSG00000083722, Nr6a1, Arpc5l, Lrp1b, Acvr2a, Epc2, Lypd6,
Arl5a, A430018G15Rik, Fmnl2, Galnt13, Kcnj3, Pkp4, Tanc1, Gm13572, Marchf7, Psmd14, Tbr1, Dpp4, Ifih1, Fign, Grb14, Bbs5, Gorasp2, Gm26558, Slc25a12, Hat1, Ola1, Chrna1os, Atf2, Atp5mc3, Lnpk,
ENSMUSG00000087205, Hoxd11, Hoxd3, Haglr, ENSMUSG00000082152, Nfe2l2, E030042O20Rik, Pde11a, Ube2e3, Dnajc10, Frzb, Dusp19, Zc3h15, Fam171b, Calcrl, Tfpi, Selenoh, Med19, Tmx2, Gm28635, Rtn4rl2, Agbl2, Kbtbd4, Ndufs3, Pacsin3,
Arfgap2, Lrp4, Harbi1, Atg13, ENSMUSG00000087018, Phf21a, Large2, Pex16, Cry2, Syt13, Tspan18, Gm13889, Ttc17, 2810002D19Rik, Commd9, Trim44, Fjx1, Slc1a2, Elf5, Fbxo3, 4931422A03Rik, Tcp11l1, Them7, Rcn1, Paupar,
Dnajc24, ENSMUSG00000074981, Mettl15, Lgr4, Fibin, Ano3, Emc4, Katnbl1, Fmn1, ENSMUSG00000085448, Gjd2, Gjd2os, Rasgrp1, Gpr176, Eif2ak4, Plcb2, Chst14, Rpusd2, Knl1, Rad51, Spint1, Vps18, Dll4, Chp1, Exd1,
Oip5os1, Ltk, Rpap1, Mapkbp1, Gm28042, ENSMUSG00000087458, Jmjd7, Vps39, Tmem62, ENSMUSG00000105465, Gm14978, Frmd5, Golm2, Gm14019, Eif3j1, ENSMUSG00000104603, B2m, Duox2, Duoxa2, Slc30a4, Slc27a2, Gabpb1, Sppl2a, Dusp2, Kcnip3,
Mrps5, Zfp661, Mall, Fbln7, AI847159, ENSMUSG00000087528, Lzts3, Itpa, ENSMUSG00000087405, Rassf2, Shld1, Chgb, Mcm8, Trmt6, Fermt1, ENSMUSG00000085709, Pak5, Ankef1, Gm36967, Snap25, Jag1, Btbd3, Ism1, ENSMUSG00000085071, Tasp1,
Macrod2, Flrt3, Pcsk2, Pcsk2os1, Rbbp9, ENSMUSG00000001768, Crnkl1, Cfap61, Gm14114, Pax1dt, Pax1, Foxa2, ENSMUSG00000099304, Nxt1, Apmap, Acss1, Vsx1, Entpd6, Pygb, Abhd12, Gins1, Snph, Tmem74b, Angpt4, Mir1953,
Scrt2, Rbck1, Gm14164, ENSMUSG00000084935, Dusp15, Tspyl3, Kif3b, Nol4l, Commd7, Mapre1, Necab3, Gm14216, Raly, Eif2s2, Map1lc3a, Trp53inp2, Ggt7, Ergic3, 6430550D23Rik, Spag4, Phf20, Epb41l1, Gm14225, Gm14169, Dsn1,
Mtcl2, Rpn2, Mroh8, Manbal, Vstm2l, Snhg11, Ralgapb, Actr5, Dhx35, Gm16751, Ptprt, 9430021M05Rik, Mybl2, Gm11454, Oser1, ENSMUSG00000099632, Gdap1l1, R3hdml, Matn4, Pigt, Wfdc2, Ube2c, ENSMUSG00000086453, Snx21, Acot8,
Zswim3, Ncoa5, Gm14397, Elmo2, Gm11465, Ncoa3, Gm11464, Prex1, Cse1l, Slc9a8, Spata2, Cebpb, Atp9a, ENSMUSG00000086970, Cyp24a1, Tfap2c, Rae1, Vapb, Edn3, Phactr3, Ppp1r3d, Fam217b, Taf4, 4921531C22Rik, Hrh3,
Rps21, Cables2, B230312C02Rik, Slco4a1, Ntsr1, Col9a3, Dido1, Mir124a-3, ENSMUSG00000098051, Arfgap1, Chrna4, Zgpat, Arfrp1, Tcea2, Pcmtd2, Pex2, Pkia, Il7, Gm16685, Stmn2, Zfp704, Pag1, Chmp4c, Ralyl, E2f5,
Rbis, Mir124-2hg, ENSMUSG00000048106, Hps3, Gm38324, Eif5a2, 1700112D23Rik, Egfem1, Actrt3, Gpr160, Gnb4, Ndufb5, Mrpl47, Dnajc19, Gm42692, Qrfpr, Exosc9, Bltp1, Spry1, Gm42922, Gm5148, Pgrmc2, ENSMUSG00000105297, Pabpc4l, Noct,
Rab33b, Gm38160, 5031434O11Rik, Setd7, Foxo1, Gm20402, Lhfpl6, Gm42901, Smad9, Dclk1, Gm8177, Serp1, Eif2a, Med12l, Gm43570, Dhx36, Plch1, Miso1, Gmps, Ccnl1, Gm37305, 1110032F04Rik, Gm17641, B3galnt1, Bche,
Serpini1, Pdcd10, Gm37193, Fstl5, Etfdh, 4930579G24Rik, Glrb, Ctso, Gucy1b1, Gucy1a1, Plrg1, Dchs2, Gm10710, Fhdc1, Sh3d19, Prss48, Arhgef11, ENSMUSG00000093230, Gm19439, Naxe, ENSMUSG00000097428, Mir3093, ENSMUSG00000078691, Lmna, Khdc4,
Gm43714, Rit1, Msto1, Entrep3, ENSMUSG00000086718, Efna3, Adam15, Gm15417, Shc1, Pbxip1, Pmvk, Ube2q1, 4632404H12Rik, Crtc2, Dennd4b, Chtop, S100a3, ENSMUSG00000105819, Rorc, Lingo4, Tdrkh, ENSMUSG00000097515, Gm42463, Golph3l, Gm42671,
Ensa, Mcl1, Adamtsl4, Prpf3, Gm26594, BC028528, Anp32e, Sv2a, Bola1, ENSMUSG00000097299, Nudt17, Cd160, Notch2, Hmgcs2, Tbx15, Gm43120, Tent5c, ENSMUSG00000053957, Cd2, Atp1a1, Sike1, Csde1, Nras, Dennd2c, Bcas2,
Syt6, Rsbn1, Tafa3, Rhoc, Mov10, Dram2, Cept1, Kcna2, ENSMUSG00000106426, Gstm1, Gstm4, Gm12500, Gnai3, Gm43099, Celsr2, Cfap276, Elapor1, Henmt1, ENSMUSG00000051638, Slc25a24, Gm19391, Vav3, Ntng1, Olfm3, Extl2,
Slc30a7, Plppr4, Cnn3, Gm42928, Gm42929, A530020G20Rik, Slc44a3, Arhgap29, Gclm, Usp53, Ugt8a, Arsj, Alpk1, Egf, Mcub, Hadh, ENSMUSG00000106130, Manba, Slc39a8, Lamtor3, Gm43689, Mttp, Metap1, Eif4e, Mir1956,
Rap1gds1, Unc5c, ENSMUSG00000089737, Bmpr1b, Pkn2, 9530052C20Rik, Gm43646, Selenof, Hs2st1, ENSMUSG00000085773, Bcl10, Syde2, Mcoln3, Lpar3, 4930555A03Rik, Dnajb4, Miga1, Ak5, St6galnac5, Msh4, Rabggtb, ENSMUSG00000065463, Gm43400, Erich3, Tmem68,
Tgs1, Penk, ENSMUSG00000085996, Fam110b, Tox, Clvs1, Asph, ENSMUSG00000092724, Ints8, Virma, Rad54b, Runx1t1, Gm11837, Osgin2, Rmdn1, Ttpa, Ggh, Prdm13, Ccnc, Faxc, Ndufaf4, ENSMUSG00000046219, Gm11906, Gm11915, ENSMUSG00000094344,
ENSMUSG00000083887, Smim8, Zfp292, Aco1, Rigi, Aqp3, Nol6, Myorg, Fam219a, Dnai1, Enho, Gm12406, Cntfr, Rpp25l, Sigmar1, Unc13b, Rusc2, Tln1, Creb3, Gba2, Rgp1, Or13c7b, Ccin, Polr1e, Gm12411,
Aldh1b1, Stra6l, Ccdc180, Tdrd7, Ncbp1, Tstd2, Foxe1, ENSMUSG00000087383, Trmo, Galnt12, Nr4a3, Stx17, Plppr1, Abca1, Fsd1l, Tmem38b, Zfp462, ENSMUSG00000087614, Klf4, Zkscan16, Dnajc25, Gng10, Ugcg, Slc46a2, Zfp37,
Slc31a1, Fkbp15, Atp6v1g1, Tnc, Megf9, Gm11250, Rasef, ENSMUSG00000085034, Frmd3, Lurap1l, ENSMUSG00000096801, Ccdc171, Rraga, Hacd4, ENSMUSG00000087659, Cdkn2b, Dmrta1, Elavl2, Mysm1, ENSMUSG00000086251, Fggy, Cyp2j6, Nfia, 0610025J13Rik, Tm2d1,
ENSMUSG00000088548, Kank4, Usp1, Dock7, Atg4c, ENSMUSG00000092763, Pgm1, Raver2, E130102H24Rik, Ak4, Dnajc6, Lepr, Sgip1, Ssbp3, Podn, Zyg11a, Zyg11b, Nrdc, Ttc39a, Foxd2, Foxd2os, Stil, Cyp4x1, Cyp4x1os, Atpaf1,
Mknk1, Gm29434, ENSMUSG00000028700, Lurap1, Ccdc17, C530005A16Rik, Hpdl, Ptch2, Btbd19, B4galt2, Gm12841, Kdm4a, Med8, Szt2, Cdc20, 2610528J11Rik, Slc2a1, P3h1, AU022252, Cldn19, Ybx1, Ccdc30, Hivep3, Scmh1, Kcnq4,
Rims3, Zmpste24, Trit1, Ndufs5, Inpp5b, Gm12915, Yrdc, 1110065P20Rik, Epha10, Meaf6, Gm12932, Grik3, 2610028E06Rik, Eva1b, Mnmip1, Adprs, Tekt2, Sfpq, Tmem35b, Dlgap3, Smim12, Gja4, Gjb3, CK137956, Azin2,
Tmem54, Hpca, Yars1, S100pbp, Nhsl3, Rbbp4, Zbtb8os, Zbtb8b, Tssk3, Fam229a, Hdac1, Ptp4a2, Adgrb2, Pef1, Hcrtr1, Fabp3, ENSMUSG00000073752, Nkain1, Matn1, Phactr4, Med18, Dnajc8, Map3k6, Sytl1, Slc9a1,
Mir5122, Kdf1, Nudc, Sfn, Zdhhc18, Arid1a, Trim63, Extl1, Paqr7, Mtfr1l, Syf2, Runx3, Ncmap, Srsf10, Fuca1, Ephb2, Wnt4, Ddost, Camk2n1, Pla2g2c, Ubxn10, Pla2g5, Tmco4, Htr6, ENSMUSG00000092909,
Gm52956, Iffo2, Pax7, Klhdc7a, Mir2139, Arhgef10l, Padi3, Gm13032, Gm13031, Fbxo42, Fam131c, Tmem82, Slc25a34, Fhad1, Kazn, ENSMUSG00000110067, Prdm2, Lrrc38, ENSMUSG00000028590, Tnfrsf8, Mfn2, Mthfr, Clcn6, Draxin, Exosc10,
Srm, Gm15969, ENSMUSG00000086606, Ctnnbip1, Clstn1, Tmem201, Slc25a33, Spsb1, Rere, Slc45a1, ENSMUSG00000085097, Park7, Gm23405, Thap3, Espn, Hes3, Kcnab2, Arhgef16, Gm13133, Prdm16os, Ttc34, Mmel1, Hes5, Plch2, Pex10,
Faap20, Ssu72, Ube2j2, Ttll10, Gm13648, Agrn, Pex1, Rbm48, Cyp51, Cdk14, Sri, Gm23993, Adam22, Rundc3b, Crot, ENSMUSG00000099209, Gm37153, Gsap, Fam185a, Ccdc146, Napepld, Slc26a5, Lhfpl3, A930003O13Rik, ENSMUSG00000088359,
Rint1, Atg9b, Gbx1, Asb10, Nub1, ENSMUSG00000090671, Dpp6, Htr5a, Rnf32, Mnx1, Tyms, Garem2, 3110082J24Rik, Cimip2c, Cgref1, Ppm1g, Krtcap3, Ift172, Pisd, Ywhah, Slbp, ENSMUSG00000106834, Nicol1, Zfyve28, Cfap99,
Slc75a1, 4930478P22Rik, Trmt44, Tada2b, Cfap184, Mrfap1, Man2b2, Ppp2r2c, Jakmip1, Crmp1, Evc, Evc2, Stk32b, Otop1, Drd5, Cd38, Prom1, ENSMUSG00000072962, Qdpr, Lap3, Fam184b, 9630001P10Rik, Lcorl, ENSMUSG00000105459, ENSMUSG00000029089,
Kcnip4, Adgra3, Gm42460, Lgi2, Pi4k2b, Anapc4, Slc34a2, ENSMUSG00000090642, Sel1l3, Stim2, Fam114a1, Mir574, Klhl5, Rfc1, Ube2k, ENSMUSG00000106978, Limch1, Kctd8, ENSMUSG00000093129, Nfxl1, ENSMUSG00000052154, Fip1l1, Gm42802, Gm42803, Nmu,
Aasdh, Ppat, Paics, Srp72, Hopx, Spink2, Adgrl3, Cenpc1, Csn3, Rufy3, Grsf1, Npffr2, Ankrd17, Gm9958, Rassf6, Cxcl5, Rchy1, Thap6, G3bp2, Ppef2, ENSMUSG00000060183, Gm2673, Shroom3, 2010109A12Rik, Ccni,
Fras1, Cfap299, Vamp9, Cops4, Wdfy3, ENSMUSG00000106492, ENSMUSG00000095133, Spp1, Gm42793, Pkd2, Gbp9, ENSMUSG00000105826, Zfp644, Gm28039, Gfi1, ENSMUSG00000090030, Gm43592, Evi5, ENSMUSG00000072769, Tmem271rt, Idua, A430073D23Rik, Plcxd1, P2rx2, Pus1,
Ttc28, Pitpnb, ENSMUSG00000099219, Gm27680, Miat, ENSMUSG00000099010, Gm43353, Mir7229, Cmklr1, 1700069L16Rik, Gm17122, Ssh1, Svop, Acacb, Foxn4, Myo1h, Kctd10, Ube3b, Fam222a, Sppl3, Pop5, Coq5, Cox6a1, ENSMUSG00000107288, Sirt4,
Pxn, Rplp0, Rab35, 1110006O24Rik, Hspb8, Srrm4os, Srrm4, ENSMUSG00000086047, Med13l, Gm43782, ENSMUSG00000086847, Gm10390, Hectd4, Trafd1, Gm42020, Sh2b3, Cux2, P2rx4, Camkk2, Gm43684, AI480526, Psmd9, Vps33a, Gtf2h3, Eif2b1,
Zfp664, Rflna, Scarb1, Ubc, Gm10382, Glt1d1, Rimbp2, Stx2, Sfswap, ENSMUSG00000104873, Mmp17, Psph, Cct6a, Asl, Caln1, Gtf2i, Gm42884, Mir7228, Tmem270, Cldn3, Mlxipl, Nsun5, Hip1, Styxl1, Mdh2,
Hspb1, Dtx2, Prkrip1, Vgf, Serpine1, Gm42456, Mir8116, Pop7, 9130604C24Rik, Actl6b, Zcwpw1, Zfp113, Zfp68, Fam20c, Prkar1b, Dnaaf5, Cox19, Mir339, Zfand2a, Micall2, Mad1l1, Chst12, Lfng, Gm43703, Amz1,
Gna12, Foxk1, Radil, Fscn1, Grid2ip, Rac1, Ccz1, ENSMUSG00000093856, Baiap2l1, Dmrt1i, Nptx2, Tmem130, Wasf3, Mtif3, Gsx1, Pdx1, Slc7a1, ENSMUSG00000106899, Gm15408, Uspl1, Mm2pr, B3glct, Fry, Brca2, N4bp2l1,
Pds5b, Stard13, Calcr, Gng11, Col1a2, Gm43921, Ppp1r9a, Tac1, Ica1, Thsd7a, Samtor, Gpr85, Foxp2, St7, Tspan12, Gm30270, Aass, Cadps2, Wasl, Arf5, Lrrc4, LOC118567373, Prrt4, Hilpda, ENSMUSG00000092956,
Ahcyl2, Smkr-ps, Mest, Plxna4, Gm1401, Gm13853, Cald1, Wdr91, Slc23a4, Dgki, D630045J12Rik, Zc3hav1l, Zc3hav1, Clec2l, Kdm7a, Gm49041, Ephb6, Fam131b, Epha1, Tcaf1, Cntnap2, Rny1, Zfp786, Zfp282, AI854703,
Tmem176a, Tmem176b, Ccdc126, Fam221a, Gm6559, ENSMUSG00000108236, Nfe2l3, Skap2, Gm44077, ENSMUSG00000085412, Hotairm1, Hoxa4, Hoxa7, Tax1bp1, Gm43966, Jazf1, Creb5, Gm16499, Prr15, Scrn1, Nod1, Crhr2, Avl9, Nt5c3, Vmn1r4,
Ppm1k, Vopp1, Tigd2, Snca, Gng12, ENSMUSG00000053442, Gadd45a, Kdm3a, Polr1a, Ptcd3, St3gal5, Atoh8, Usp39, Gm45051, Ggcx, Mat2a, Particl, Tmsb10, Suclg1, Lrrtm1, Tacr1, Dok1, Pcgf1, Slc4a5, Dguok,
Tex261, Paip2b, Zfp638, Fbxo41, Gm43588, Add2, Tgfa, C87436, Pcbp1, 1600020E01Rik, Nfu1, Antxr1, Gm44414, Cnbp, ENSMUSG00000107798, ENSMUSG00000108227, Rab7, Ruvbl1, Mgll, ENSMUSG00000097730, Gm15612, Mcm2, Tpra1, Aldh1l1, Wnt7a,
ENSMUSG00000108804, Slc6a6, Grip2, Prickle2, ENSMUSG00000045095, Kbtbd8, ENSMUSG00000085413, Tafa4, Mitf, ENSMUSG00000088699, Gm26748, Prok2, ENSMUSG00000107558, Rybp, Gm23234, Cntn4, Gm15631, Lrrn1, Grm7, Gm20387, Mtmr14, Cpne9, Tada3, Arpc4, Hrh1,
Atg7, Timp4, Mkrn2, Marchf8, Gm44957, Cxcl12, Zfp637, Zfp239, Csgalnact2, Ankrd26, Dcp1b, Wnt5b, Erc1, Wnk1, Il17ra, Tmem121b, Hdhd5, Gm4651, 1700063H04Rik, Nanog, Slc2a3, Grcc10, Rnu7, Eno2, Mir3098,
ENSMUSG00000101191, Kcna5, Kcna1, Kcna6, Fgf23, Tigar, Cracr2a, Prmt8, Clec2d, Mansc1, Dusp16, Cdkn1b, Fam234b, Emp1, Grin2b, Gm26653, Atf7ip, Gm44140, Plbd1, H2aj, ENSMUSG00000105415, Gm44069, Rerg, Lmo3, Pde3a,
ENSMUSG00000100707, Recql, Golt1b, Kcnj8, Abcc9, Etnk1, Rassf8, ENSMUSG00000085658, Tm7sf3, Stk38l, Pthlh, Tmtc1, Sinhcaf, Dennd5b, Etfbkmt, Amn1, Bicd1, Cacng6, 3300002P13Rik, ENSMUSG00000085039, Cnot3, Ttyh1, Leng9, Gm15873, Syt5,
Il11, Zfp628, Nat14, Sbk2, Fiz1, Ccdc106, Gm15510, Zfp444, Peg3, Usp29, ENSMUSG00000098657, Zfp773, Clcn4, Mir5620, Zscan18, Slc8a2, Ccdc9, Npas1, Gm24708, Slc1a5, Ptgir, Calm3, Hif3a, ENSMUSG00000108807, Mill2,
Sympk, Foxa3, Rsph6a, Fbxo46, Opa3, Ppm1n, Fosb, Gm44698, ENSMUSG00000108854, Mark4, Exoc3l2, Tomm40, Bcam, Gm26600, Gm16174, Igsf23, Gm44651, Zfp112, Pinlyp, Arhgef1, Zfp574, Pou2f2, ENSMUSG00000108523, Pafah1b3, B3gnt8,
Bckdha, Exosc5, Hnrnpul1, Akt2, Ttc9b, Map3k10, Dyrk1b, Selenov, Lrfn1, Fbxo27, Rinl, Psmd8, Kcnk6, Gm44632, Sipa1l3, Zfp74, Zfp82, Gm26810, Tbcb, Polr2i, E130208F15Rik, ENSMUSG00000109467, Aplp1, ENSMUSG00000109509, Rbm42,
Sbsn, Dmkn, Gm17077, Lsr, Fam187b, Lgi4, Hpn, Lsm14a, ENSMUSG00000108732, Cebpg, ENSMUSG00000108333, Gm38285, Gm44806, Uri1, Ccne1, 1600014C10Rik, ENSMUSG00000046372, ENSMUSG00000074903, A230077H06Rik, Zfp976, Zfp715, Iglon5, 1700028J19Rik, Shank1, Syt3,
Lrrc4b, Emc10, Garin5a, Myh14, Vrk3, Zfp473, ENSMUSG00000109198, Gm15545, Rras, Gm45713, Flt3l, Pth2, Slc6a16, Hrc, Lin7b, Kcna7, Plekha4, Gm45437, Cyth2, Gm45444, Odad1, Abcc6, Ush1c, Kcnc1, Slc6a5,
Ano5, Slc17a6, Fancf, Svip, Nipa1, Gabra5, Gm38393, Snrpn, Snurf, Magel2, Apba2, Entrep2, Tjp1, Chsy1, Adamts17, Lysmd4, 1700112J16Rik, 4833412C05Rik, Fam169b, ENSMUSG00000086628, Gm29295, ENSMUSG00000108427, Mctp2, Rgma, A730056A06Rik,
Fam174b, ENSMUSG00000091890, St8sia2, Sv2b, 1500012K07Rik, Mir9-3hg, Ticrr, Pex11a, Wdr93, Anpep, Sema4b, Prc1, Rccd1, Iqgap1, Wdr73, Sec11a, Gm44899, Alpk3, Platr32, Pde8a, Cpeb1, ENSMUSG00000109401, 2900076A07Rik, Adamtsl3, Tlnrd1,
Mesd, Gm49493, Cemip, Arnt2, Grm5, Tmem135, Gm44995, Fzd4, Prss23, Ccdc83, Prcp, Tenm4, Rsf1, Myo7a, Capn5, ENSMUSG00000097749, Wnt11, Uvrag, Gm45185, Map6, ENSMUSG00000097974, Tpbgl, Neu3, ENSMUSG00000109002, Rnf169,
Pgm2l1, Gm34821, P4ha3, Stard10, Numa1, Xntrpc, Rnf121, Xndc1, Rhog, Rrm1, Trim68, Fhip1b, Gm45885, Cckbr, Cavin3, Gm45667, Arfip2, ENSMUSG00000089847, Gm45799, Taf10, Mrpl17, Syt9, Tub, Lmo1, Trim66,
Scube2, Dennd5a, Ampd3, Rnf141, Ctr9, Mical2, Parva, ENSMUSG00000085049, Tead1, Spon1, Psma1, Calca, Insc, Sox6, Pik3c2a, ENSMUSG00000108461, Smg1, 4930583K01Rik, Syt17, Vps35l, Gpr139, Rexo5, Eri2, Lyrm1, Dcun1d3,
Ldaf1, ENSMUSG00000109445, Gm9165, Slc68a2, Cdr2, Cog7, Gm44987, Prkcb, Gm45847, Gm45846, Slc5a11, Xpo6, Spns1, Rabep2, Eif3c, Gm25579, Bola2, Slx1b, Ypel3, ENSMUSG00000055323, Tlcd3b, Doc2a, Sez6l2, Asphd1, Cdipt,
Cdiptos, Qprt, Dctpp1, Phkg2, Gm28198, Gm39090, Fbxl19, Zfp668, Vkorc1, Gm21974, Prss8, Trim72, ENSMUSG00000087530, Itgad, Gm45121, Gm44674, Plpp4, Fgfr2, Plekha1, ENSMUSG00000086108, Hmx3, Hmx2, Bub3, Gpr26, Fam53b,
Abraxas2, Fank1, Adam12, Insyn2a, Ptpre, Mki67, Ebf3, Glrx3, Jakmip3, Stk32c, Lrrc27, Gm45328, Scart1, Zfp941, Sirt3, Psmd13, Ifitm1, Pkp3, Sigirr, Sct, Drd4, Gatd1, Cend1, Brsk2, Dusp8,
Mrpl23, Tspan32os, Gm38321, Phlda2, Tnfrsf23, Fadd, Fgf3, Arhgef18, Pex11g, Zfp358, Rps23rg1, Camsap3, Stxbp2, Rprl3, ENSMUSG00000086805, Ctxn1, Timm44, Gm31135, ENSMUSG00000108941, Efnb2, ENSMUSG00000040467, Nalf1, ENSMUSG00000105098, Abhd13, Myo16,
Irs2, Col4a1, Col4a2, Gm45592, Arhgef7, Tubgcp3, 4931415C17Rik, Atp11a, Mcf2l, ENSMUSG00000086770, Mir9768, Grtp1, ENSMUSG00000099338, Tdrp, Gm37844, Csmd1, Polb, Plat, Ap3m2, ENSMUSG00000054822, Golga7, Gm45412, Zmat4, Tcim, Tacc1,
Fgfr1, Plpp5, Ash2l, Thap1, Erlin2, Brf2, Unc5d, Dusp26, Nrg1, LOC139432820, Gsr, Gm45469, Lonrf1, Dlc1, Fgf20, Mir7666, Slc7a2, B430010I23Rik, Asah1, Fat1, ENSMUSG00000110409, Mtnr1a, Acsl1, Irf2, Gm16675,
Tenm3, ENSMUSG00000110246, Aga, Hpgd, Fbxo8, Cep44, ENSMUSG00000110289, Galntl6, Hpf1, Ddx60, Gm45418, Msmo1, Psd3, Sh2d4a, 1700125H03Rik, Zfp866, Gm20422, Yjefn3, Gatad2a, Hapln4, Ncan, ENSMUSG00000087408, Fkbp8, Isyna1, Gm45546,
Lsm4, Map1s, Use1, Gtpbp3, Ccdc194, Tmem221, Slc27a1, Zfp709, Tpm4, Med26, Hmgxb4, Mcm5, Rasd2, Nr3c2, ENSMUSG00000074235, Arhgap10, ENSMUSG00000097882, Tmem184c, Ednra, 1700092C02Rik, Smad1, Frem3, Smarca5, Ucp1, Gipc1,
Ddx39a, Gm45778, Adgrl1, Prkaca, Samd1, Mir1199, Palm3, Rfx1, C330011M18Rik, Gm26887, Mir27a, Mir24-2, Mir23a, Gm26532, Mir3074-2, Cacna1a, G430095P16Rik, Farsa, Syce2, Gcdh, Mast1, ENSMUSG00000118643, Hook2, Best2, Trir,
Gpt2, Dnaja2, Gm10637, Cbln1, Gm2694, Tent4b, Cyld, Tox3, Gm45640, Gm6658, Aktip, Gm28516, Gm45335, Irx6, Slc6a2, Amfr, ENSMUSG00000110524, Nup93, Nlrc5, ENSMUSG00000097194, Cpne2, Psme3ip1, Rspry1, Cx3cl1, Katnb1,
Usb1, Zfp319, Mmp15, Csnk2a2, Bean1, Gm45892, Terb1, Nae1, Elmo3, Fhod1, Plekhg4, Kctd19, Lrrc36, Tppp3, Hsd11b2, Agrp, Gm5914, Carmil2, Enkd1, 4933405L10Rik, Tsnaxip1, Ranbp10, Nrn1l, Gm45752, Dpep2,
Esrp2, 1810019D21Rik, Cdh1, Has3, Chtf8, Sntb2, Vps4a, Gm16208, Wwp2, Psmd7, Ap1g1, Marveld3, Pdpr, Rfwd3, Cntnap4, Gm26994, Nudt7, Wwox, ENSMUSG00000110592, Gm15655, Plcg2, Mbtps1, Cotl1, ENSMUSG00000097702, Clmb,
Mthfsd, Foxc2, Fbxo31, Jph3, Klhdc4, ENSMUSG00000077421, ENSMUSG00000097812, Zfp469, Piezo1, Cdt1, Gm10612, ENSMUSG00000110523, Spg7, Cdk10, Afg3l1, ENSMUSG00000088632, Gm45890, Pgbd5, 2310022B05Rik, Tsnax, Sipa1l2, Map3k21, Kcnk1, Slc35f3, Gm26759,
Gm26397, Zfp1006, Gucy1a2, Pdgfd, Dync2h1, Dcun1d5, Trpc6, Maml2, Fam76b, Sesn3, Cwc15, Kdm4d, Gpr83, Smco4, Fat3, Zfp560, ENSMUSG00000110910, Pin1, Olfm2, Shfl, Icam4, Gm26592, Tyk2, Keap1, Atg4d,
Kri1, Smarca4, Ldlr, ENSMUSG00000097155, Rgl3, Zfp599, Gm39307, Herpud2, Gm29642, Septin7, Eepd1, Ncapd3, Igsf9b, Opcml, Adamts8, Zbtb44, ENSMUSG00000111673, 4930517E14Rik, Barx2, Arhgap32, Kirrel3, Ddx25, Ei24, Robo3, Vwa5a,
AW551984, Scn3b, Jhy, Ubash3b, Gm48710, ENSMUSG00000111726, Sorl1, Arhgef12, Pou2f3, Thy1, Usp2, ENSMUSG00000111415, C1qtnf5, H2ax, ENSMUSG00000105072, Gm48853, Hmbs, Slc37a4, Cenatac, Gm47231, Ddx6, Ift46, Fxyd6, Pcsk7, Rnf214,
Sidt2, Pafah1b2, 4930448E22Rik, ENSMUSG00000110864, Gm31816, Cadm1, Rexo2, Zbtb16, ENSMUSG00000111570, Htr3a, Tmprss5, Drd2, 2310030G06Rik, Ppp2r1b, Layn, 2010007H06Rik, Pou2af3, Fdx1, AI593442, Gm1715, Exph5, Poglut3, Npat, Atm, Cul5,
Slc35f2, Elmod1, Tnfaip8l3, Idh3a, Chrna3, Nrg4, Tmem266, Commd4, Scamp5, Scamp2, Edc3, Stra6, 4930461G14Rik, Insyn1, Nptn, Hcn4, Neo1, Adpgk, Bbs4, Hexa, Celf6, Lrrc49, B930092H01Rik, Tle3, Glce,
Mir5133, Anp32a, Coro2b, Cln6, Gm10653, Pias1, Megf11, Rab11a, Gm47350, Pdcd7, Spg21, Plekho2, Oaz2, Herc1, Aph1c, Gm17098, C2cd4b, M5C1000I18Rik, Vps13c, ENSMUSG00000111043, Aldh1a2, Gm38111, Rfx7, Unc13c, Wdr72,
Gm16551, Gm20649, Atosa, Mapk6, 4933433G15Rik, Leo1, Scg3, Hcrtr2, Elovl5, Fbxo9, C920006O11Rik, Ddx43, ENSMUSG00000090724, Cgas, Eef1a1, Col12a1, Filip1, ENSMUSG00000088908, Htr1b, Mei4, Phip, Hmgn3, Gm29054, Tpbg, Snap91,
Snx14, Gm37477, Plod2, B430319G15Rik, Dipk2a, Gm29395, Gm37805, U2surp, Gm28424, Paqr9, Trpc1, Gk5, Tfdp2, ENSMUSG00000101615, Pxylp1, Clstn2, Pik3cb, Mras, Sox14, Nck1, Slc35g2, Msl2, Ryk, Mrpl3, ENSMUSG00000086296,
Twf2, Poc1a, Rpl29, Grm2, Cish, Gm17040, Gm17118, Hyal2, Gm38150, Sema3b, ENSMUSG00000102324, Slc38a3, Sema3f, Mst1r, Camkv, Gm37974, Gmppb, Rnf123, Dag1, Gpx1, Arih2, Prkar2a, Ip6k2, Celsr3, Slc26a6,
Col7a1, Shisa5, Nme6, ENSMUSG00000070282, Scap, Nradd, Ccdc12, Gm42470, Pth1r, Myl3, Mir128-2, Pdcd6ip, Ubp1, Fbxl2, Susd5, 4930520O04Rik, Dync1li1, Cmtm6, Osbpl10, Gadl1, ENSMUSG00000097240, Eomes, Gm33460, Golga4, Ctdspl,
Gm2415, Acaa1b, Xylb, Acvr2b, Gorasp1, Ttc21a, Slc25a38, Myrip, 5830454E08Rik, Gm39456, ENSMUSG00000111533, Gm47092, Cck, Vipr1, Lyzl4, Nktr, Klhl40, Gm47108, Hhatl, Pomgnt2, ENSMUSG00000111873, Ano10, Abhd5, ENSMUSG00000097322, Zfp660,
Tmem42, Gm9856, Gm49323, Limd1, 2010315B03Rik, Gm26618, Shroom4, Flicr, Ppp1r3f, Praf2, Tfe3, Pcsk1n, Tbc1d25, Lancl3, Rpgr, Cask, Rp2, Uba1, Cdk16, Zfp182, Slc25a5, Tmem255a, Cul4b, Mcts1, Thoc2,
Gm37564, Ocrl, Slc25a14, Igsf1, Gpc3, ENSMUSG00000086173, AW822252, Smim10l2a, Gm2155, Fhl1, Htatsf1, Fgf13, Mcf2, Hapstr2, Slitrk2, Tmem185a, Vma21, Prrg3, Dusp9, Irak1, Mir718, Mir5132, Mecp2, Emd, Tafazzin,
ENSMUSG00000015290, Ikbkg, G6pdx, Rab39b, Gm25421, Arx, Pdk3, Zfx, Arhgef9, Gm14807, Efnb1, Gm14808, Pja1, Eda, Gdpd2, Slc7a3, Phka1, Chic1, Tsix, Jpx, ENSMUSG00000099189, ENSMUSG00000081004, Zdhhc15, Magt1, Atp7a,
Rps6ka6, Nap1l3, Pcdh19, Trmt2b, ENSMUSG00000102207, Armcx3, Armcx2, Tceal8, Tceal1, Morf4l2, Zcchc18, Gm8019, ENSMUSG00000084086, Gm15040, Pwwp3b, Ripply1, Dnaaf6, Nup62cl, ENSMUSG00000086426, Irs4, Pak3, A230072E10Rik, Fam120c, Ribc1, Smc1a,
Foxr2, Spin2c, Ptchd1, Sms, Klhl34, Rps6ka3, Cdkl5, Nhs, Reps2, Gm15201, Txlng, Pir, Rab9, Tceanc, Sox17, Gm37587, ENSMUSG00000088000, Oprk1, Vcpip1, Gm39590, Prex2, A830018L16Rik, Prdm14, Ncoa2, Lactb2,
Kcnb2, Gm28287, Ogfrl1, Fam135a, Gm37580, Gm9884, Khdrbs2, Mir6896, Amer3, ENSMUSG00000045815, Smim39, Gm33222, ENSMUSG00000104201, Gm38033, Cox5b, Actr1b, Tsga10, Gm26805, Eif5b, Cnot11, Creg2, ENSMUSG00000097083, ENSMUSG00000060424, Pou3f3, Gm20646,
ENSMUSG00000097063, Gpr45, Tex30, Slc40a1, Dnah7a, Sf3b1, Satb2, Aox1, Aox3, Stradb, Gm25502, Tmem237, ENSMUSG00000097573, Mpp4, Cdk15, Gm37737, Ica1l, Abi2, Raph1, ENSMUSG00000100811, Adam23, ENSMUSG00000086836, Klf7, ENSMUSG00000102140, Unc80,
Rpe, Acadl, Erbb4, Spag16, 4933417E11Rik, ENSMUSG00000093843, Arpc2, Ttll4, Wnt6, Resp18, Chpf, Tmem198, Mir6352, Sgpp2, Farsb, Mogat1, ENSMUSG00000090486, Wdfy1, ENSMUSG00000104497, Rhbdd1, Gm28942, Pid1, Itm2c, B3gnt7, Gm28626,
Cops7b, Ecel1, Chrng, Efhd1, Efhd1os, Gigyf2, Usp40, Gm29538, Sh3bp4, ENSMUSG00000088371, ENSMUSG00000103292, Mlph, Rab17, Ube2f, Scly, Per2, Asb1, Twist2, Gpc1, Mir149, Rnpepl1, 5033417F24Rik, Stk25, Gm53038, Zcchc2,
Gm7160, Cdh7, Inhbb, Epb41l5, ENSMUSG00000101224, Tmem177, Sctr, Celrr, Htr5b, Cd55b, Cd55os, Il10, Ikbke, Srgap2, Fam72a, Avpr1b, Gm29103, Mir135b, Klhdc8a, Dstyk, Lrrn2, Mdm4, Gm29257, Etnk2, Sox13,
Zbed6, Zc3h11a, Gm37368, Myog, Ppfia4, Tmem183a, Adipor1, Klhl12, Gm37935, ENSMUSG00000096712, Kdm5b, Ptpn7, Timm17a, Gm37333, ENSMUSG00000054412, Gm26781, Gpr25, Lhx9, Hmcn1, Swt1, Trmt1l, Niban1, Edem3, 2810414N06Rik, Tsen15,
Colgalt2, Ncf2, Gm38009, Lamc1, Npl, A830008E24Rik, Gm9530, Gm5532, Qsox1, Ralgps2, ENSMUSG00000101905, Sec16b, Astn1, Tnr, Tnfsf4, Pigc, Gm38304, Kifap3, Mettl18, Firrm, F5, Gm16548, Nme7, Blzf1, Gm32569,
Gm38210, Mpzl1, Gm16565, Gm7626, Styxl2, Fam78b, Gm16701, Uck2, ENSMUSG00000102909, Aldh9a1, Mgst3, Rgs4, Hsd17b7, 3110045C21Rik, Uap1, Gm37748, Olfml2b, Atf6, Pcp4l1, Ndufs2, Ppox, Klhdc9, Nectin4, Pigm, Igsf9,
Dusp23, Aim2, Cadm3, Grem2, Exo1, Pld5, 4930527J03Rik, Kif26b, Ahctf1, ENSMUSG00000073486, Psen2, Itpkb, Acbd3, Gm38293, Gm18036, Pycr2, Nvl, Cnih3, Trp53bp2, ENSMUSG00000073482, Gm37516, Tlr5, Mtarc1, Lyplal1, Gm38155,
Gm37896, Kctd3, Ptpn14, Flvcr1, ENSMUSG00000097845, Spata45, Batf3, Atf3, Ppp2r5a, Gm10516, Gm37055, Kcnh1, A130010J15Rik, Plekhg1, Mthfd1l, Rmnd1, Dcph1, Ccdc170, Gm22739, Rgs17, Oprm1, Cnksr3, Lats1, Ppil4, Zc3h12d,
Grm1, Fuca2, Adat2, Pex3, Hivep2, Adgrg6, B230364G03Rik, Ifngr1, Pex7, Map3k5, Mir6413, Gm48189, Raet1e, ENSMUSG00000112397, Rps12, Gm23130, Gm40614, Akap7, Lama2, Gm48159, Rspo3, Rwdd1, Gm48045, Tube1, Fam229b,
Slc60a2b, ENSMUSG00000097890, Mfsd4b2, Gm48839, Rpf2, Mettl24, Wasf1, Cdc40, Foxo3, Afg1l, Snx3, Sec63, Qrsl1, Rtn4ip1, ENSMUSG00000075162, Lin28b, Gm48123, Sim1, Man1a, Gja1, Gm36595, Fabp7, Smpdl3a, Lims1, Edar,
Gm23223, Micu1, Dnajb12, Spock2, ENSMUSG00000112592, Sgpl1, Tbata, Adamts14, Rpl27a-ps1, Lrrc20, ENSMUSG00000112710, Npffr1, Sar1a, ENSMUSG00000112581, Mir5108, Col13a1, Hk1, Hk1os, Supv3l1, 4930507D05Rik, Ddx21, Gm47257, Gm26479, Cabcoco1, ENSMUSG00000052426,
Fam13c, Gm20609, Cabin1, Derl3, Gm867, Pcbp3, Krtap10-33, Krtap10-28, ENSMUSG00000112864, Krtap10-24, Pfkl, Rrp1, ENSMUSG00000055704, Syde1, ENSMUSG00000112021, Casp14, Tektl1, Madcam1, Gzmm, Hcn2, Fstl3, Misp, Ptbp1, Arid3a, Abca7,
Arhgap45, Polr2e, Efna2, Plk5, Tcf3, Klf16, Oaz1, Lingo3, Slc39a3, Zbtb7a, Atcay, Apba3, Fzr1, Smim24, Gna11, Tle2, Gm15917, Zfp873, AU041133, Tdg, Nfyb, Gm47560, 1700028I16Rik, Appl2, 1500009L16Rik,
Nuak1, Gm47962, Ric8b, Mterf2, Cry1, Pwp1, Timp3, Gm19989, 1810014B01Rik, 1700113H08Rik, Utp20, Ano4, Slc17a8, Ikbip, Apaf1, Slc25a3, Tmpo, Elk3, Metap2, Gm29684, Nudt4, Atp2b1, LOC118567817, ENSMUSG00000112082, Gm34983,
Alx1, Gm17028, Slc6a15, Ccdc59, Mettl25, Lin7a, Gm23105, Nap1l1, Gm30262, Krr1, Trhde, ENSMUSG00000084865, Ptprr, Gm5781, Cct2, Yeats4, Gm48772, Grip1, Msrb3, Tbc1d30, Gns, Tbk1, Xpot, D930020B18Rik, Rxylt1,
Gm36208, Lrig3, Mettl1, Eef1akmt3, Cdk4, Agap2, Os9, Arhgef25, F420014N23Rik, Pip4k2c, Dctn2, Mars1, Arhgap9, Shmt2, Nxph4, Gm16229, Nab2, Zbtb39, Rbms2, Timeless, Ankrd52, ENSMUSG00000088393, Slc39a5, Mir8105, Pa2g4,
Erbb3, Ikzf4, Gm26876, Rdh5, Itga7, Or9r3, ENSMUSG00000087111, Patz1, Morc2a, Tug1, Osbp2, ENSMUSG00000084170, Sec14l2, Sf3a1, Ccdc157, Osm, Nf2, Nefh, Emid1, Gm11962, Gm11963, Ube2d-ps, Ykt6, Ogdh, Ppia,
ENSMUSG00000086839, Purb, Tbrg4, Ramp3, ENSMUSG00000083075, Hus1, Gm11992, Sun3, Zpbp, ENSMUSG00000085652, Grb10, Cnrip1, Ppp3r1, Etaa1, ENSMUSG00000086468, Slc1a4, Peli1, Gm12043, Tmem17, Zrsr1, Commd1, Pus10, Pex13, Fancl, ENSMUSG00000081658,
Ccdc88a, Fem1al, ENSMUSG00000087474, Gpr75, Erlec1, 4930524B15Rik, Il9r, Nprl3, Sh3pxd2b, Efcab9, Gm12111, Fgf18, Gabrp, Spdl1, Tenm2, Nudcd2, Hmmr, Gabrb2, Gm12147, Ccnjl, Gm12153, Thg1l, Sox30, Mir8100, Nipal4,
Sgcd, Cdk2ap1rt, Gm12185, Tgtp1, Zfp62, Mgat1, ENSMUSG00000069890, Cnot6, Gfpt2, Mapk9, Mir6919, Canx, Zfp2, ENSMUSG00000081296, Col23a1, Nhp2, Rmnd5b, N4bp3, D930048N14Rik, Sec24a, Sar1b, Jade2, Cdkl3, Ppp2ca, ENSMUSG00000093006,
ENSMUSG00000108218, Gm12206, Skp1, ENSMUSG00000086395, Vdac1, Gm12209, Fstl4, Gm11188, Sowaha, Slc36a2, Hand1, ENSMUSG00000083657, H2bc27, Flcn, ENSMUSG00000087249, Nt5m, ENSMUSG00000085551, Pemt, Kcnj12, Usp22, B9d1, ENSMUSG00000060808, Epn2, Zswim7, Ttc19,
Cenpv, Zfp286, Trim16, ENSMUSG00000086677, Pmp22, Hs3st3b1, Map2k4, Shisa6, Pirt, Tmem220, Adprm, Sco1, ENSMUSG00000055134, Gm12305, Vamp2, 9130213A22Rik, Alox8, Cntrob, Rnf227, Kdm6b, Fxr2, Mpdu1, Mir1934, Senp3, Tnfsf13os,
Tnfsf13, Tnfsfm13, Tnfsf12, Nlgn2, Tmem256, Tnk1, Mir6924, Acap1, 2810408A11Rik, Neurl4, Eif5a, Ybx2, Alox12e, Pelp1, Arrb2, Cxcl16, Zmynd15, Gltpd2, Pfn1, Camta2, Wscd1, Pitpnm3, Slc13a5, ENSMUSG00000086951, Smtnl2
